# G82348BZ

Organism: Homo sapiens
Source: Enrichr library GlyGen Glycosylated Proteins 2022
Set type: proteins carrying a glycan
Resource: https://www.glygen.org/

Genes (17):
APMAP, ARSA, AZGP1, CD59, CELA3B, HEXB, HP, IFNGR1, IFNW1, KLK3, LTBP1, MPO, NAGA, PLG, PSAP, REN, TF
